enlarged hippocampus
Mus musculus, Mouse Genome Informatics, Mammalian Phenotype annotations of single-gene genotypes

increased size of the deep lying structure of the cerebrum involved with memory storage and spatial navigation

Identifier: MP:0008282
Synonyms: increased hippocampus size
Parent terms: is a abnormal hippocampus size
Child terms with annotated genes: increased hippocampus volume (3)

Genes whose perturbation gives this phenotype (6):
- Agtpbp1 (ATP/GTP binding protein 1): Agtpbp1<pcd-7J>/Agtpbp1<pcd-7J>
- Akt3 (Akt serine/threonine kinase 3): Akt3<Nmf350>/Akt3<Nmf350> PMID:21159799
- Kcna1 (potassium voltage-gated channel, shaker-related subfamily, member 1): Kcna1<mceph>/Kcna1<mceph> PMID:17250763; Kcna1<tm1Tem>/Kcna1<tm1Tem> PMID:17250763
- Mapt (microtubule-associated protein tau): Mapt<tm1(MAPT)Vln>/Mapt<tm1(MAPT)Vln> PMID:17341679
- Pdzd8 (PDZ domain containing 8): Pdzd8<tm1b(EUCOMM)Wtsi>/Pdzd8<tm1b(EUCOMM)Wtsi> PMID:35227461
- Tmem67 (transmembrane protein 67): Tmem67<tm1Dgen>/Tmem67<tm1Dgen> PMID:23283079

Further genes annotated to more specific terms (3):
Cd81, Iqsec2, Pacsin1
